LHX1 (LIM homeobox 1)
Homo sapiens, ChEA3 tissue library, other lower GI

Content: genes co-expressed with the factor in samples of this tissue

Co-expressed genes (300):
RP11-428G5.6, RP11-403B2.10, ANKRD26P2, CBX1P4, RP11-1378G18.1, OR13D2P, AC006026.12, PCBP2P3, SLC5A8, PRELID3BP5, RP11-551G24.3, RP11-38O23.3, OR13C2, CDX4, RP6-204F4.2, RP11-1109M24.7, FAR2P2, RP11-12L8.2, RP4-733B9.1, OR8R1P, ZKSCAN8P2, THSD4, WARS1P1, AGTR2, SPTSSB,
AC171558.1, SEPTIN14P21, RP11-124D2.1, RP11-652G5.2, RP11-349A22.3, TRAV35, KATNBL1P6, MS4A13, LL0XNC01-220B11.1, ARHGAP42P1, NF1P1, AL050303.11, RP11-96K14.1, SIX1, GRIA2, IGKV6D-41, RPS12P24, MRPL48P1, RP11-545J16.1, CCNB1IP1P2, FGF20, RP5-981L23.2, ELOCP21, LYZL1, OR5BH1P,
RP11-602M11.4, DTHD1, CFAP43, EBLN1, RP11-445P19.2, HOXA13, AC010655.1, WARS2P1, RPL17P12, RP11-341G5.2, OR14C36, VHLL, RP3-364H10.1, CFAP70, TYRL, CTC-425K20.1, LYPLA1P2, RP11-574M7.2, VN1R25P, CTD-2014N11.3, AP000936.5, AP000438.4, RP11-496B10.1, OR2T10, AC007386.3,
OR4Q1P, RP1-72E17.2, OR2M3, CLIC4P3, CTD-2356P16.6, RP4-735N21.1, RP11-316J7.4, TRAJ60, OR5AK3P, RP11-524L6.4, RP11-380D15.2, SPATA18, RP11-431K24.2, SCP2D1, RP11-810K23.9, ZNF519P1, RP5-930J4.5, MTCO1P54, ADAM24P, THUMPD1P1, RP11-35D5.4, MTCO3P2, FAM216B, AC016700.6, RLN3,
SLCO1B7, RP11-113D19.9, RAD51AP2, NAP1L2, RP11-561C5.7, TRAJ36, ZAR1L, HNRNPA1P58, SH3GL2, RP3-366N23.4, GRM3, SALL4P2, GRM5, RP11-294C11.3, CTD-2293H3.3, ERICH3, AC004022.8, PRELID3BP1, DPPA5, KRTAP13-1, RP11-810K23.10, MTND6P24, HSPE1P18, PTPRT, LL0XNC01-116E7.5,
HMGN1P9, ITGA4, SLC27A6, TARDBPP2, ANAPC1P1, VN2R10P, RP11-468O2.1, CYP4F62P, OR7E116P, RP11-405F3.2, LARP7P4, UBTFL6, TRAV36DV7, ZNF204P, SDAD1P3, RP11-366M4.14, GLYCAM1, RP11-448N3.1, AQP4, TCP11X2, RP11-316E14.2, AC093084.1, SLC17A8, ZNF728, TRBV15,
SLC25A3P1, RP11-681L4.1, AP002530.2, AC006994.3, TRBV26, RP11-810O3.2, DEFB103A, AC126544.4, PTGFR, ZNF847P, RP11-972P1.8, FABP5P12, RP5-1092L12.2, RP11-680E19.2, RAB6D, DYNLT3P2, DNAI4, GMNC, OR52B2, NAMPTP3, CSNK1A1P1, DYNLT5, TRAV16, THEMIS3P, CFAP91,
SIX6, IGKV2OR2-7, IGKV2OR2-7D, RPS23P4, TRAJ3, KRTAP8-2P, EHF, OR2L1P, HSPE1P14, RP5-1055C14.6, RPL7P22, MTCO3P20, TMEM232, NXF2B, RP11-438F14.10, RFX3, RGPD1, IL5RA, RP11-79C6.1, RBMX2P4, DUXAP1, HSPD1P21, HIGD1AP5, OR7E11P, KRT18P55,
OCA2, RPL7P10, ZNF209P, GAGE12E, EDNRA, ECEL1P2, OR2A15P, SERTM1, RP11-544H14.1, RP11-1396O13.22, TAS2R2, ASS1P4, BHLHE41, DEFB103B, UBL5P2, MRRFP1, PRR30, RP11-283C24.2, AC127383.1, RP11-17M15.4, OR2AH1P, EIF4E2P2, IMP3P1, OR5AP2, RP11-541E12.1,
OR10J2P, RP11-567B20.2, OR8G2P, BET1P1, RP11-483E23.2, OSBPL9P1, METTL15P3, RP11-1134I14.6, RP11-134G8.2, OR7E53P, RP13-347D8.1, RP11-3B12.4, RPL36AP21, NPM1P45, KRTAP10-1, SPAG6, EPPIN-WFDC6, PSMC1P11, TRBJ1-1, RP5-882O7.1, RP11-493L12.6, CH17-39B16.2, POTEB2, CYMP, CYP4X1,
HELT, OR9N1P, GABRA6, CERKL, ISCA1P1, PROK2, OR5C1, DUXAP3, AC026348.1, SLC6A3, OR7E86P, RAB6C, OR2T4, TRAV25, ENPP5, SLC9C2, NXF4, CTD-2587H24.1, RP11-1007J8.1, RP11-57G22.1, KLF8P1, AC231657.1, CTD-2503O16.1, AC068831.12, RP11-323A7.1,
ACSL4, CUX2, SPACA5, THAP12P3, RPS29P2, ZNF83, RP11-295B17.6, MTCO3P9, FGFR3P6, SEZ6L, CD8B2, MTCO1P5, P2RY12, SLC10A5P1, YWHAEP4, ATP5PBP5, VN1R34P, RAB6C-AS1, SCML2P2, SLC26A7, RSPH4A, RP11-47F1.1, ASCL4, MRPL42P4, RP11-108B14.4
